peripheral nervous system axon regeneration
Danio rerio, FishEnrichr library Phenotype GeneRIF Predicted zscore

Set type: genes predicted for the term from their co-expression with genes already linked to it

Genes (88):
actn3a, ajuba, and1, ascl1b, atp1a2a, bhlha9, boc, cav3, cdon, chrnd, col11a2, col12a1b, col18a1a, col1a1a, col1a1b, col1a2, col2a1a, col4a6, dld, egfl6, ephb4a, erbb3a, evx2, fbn3, fgf4,
fgfr1a, fgfr2, fras1, frem1b, frem2a, frem3, fzd2, gatm, gja2, gli1, gli2a, gli2b, hapln1a, hmcn2, hoxb4a, igf2bp1, isl2a, itga8, itgav, itgb1a, jag1b, lama5, lamb1a, lfng, lrp5,
mdka, mef2ca, meis1b, mybpc2b, myh10, myhz2, mylpfa, nes, ngs, notch3, nr2f1a, ntn2, pcdh18b, pdlim7, pdzrn3a, plod1a, ptch2, rapsn, sema3aa, slit3, smyd1a, smyd1b, smyhc1, sox9a, sp9,
sparc, stac3, tfap2c, tgfbi, thbs4b, tmod4, tnni2a.4, tnnt3a, unc5b, vwa2, wnt5b, zdhhc16a, znf503
